# Unclassified phosphoric diester hydrolases (PDH-U)

Organism: Drosophila melanogaster
Source: FlyBase gene groups

Members (12):
- PGAP5 (Post-GPI attachment to proteins 5)
- PLCXD (Phosphatidylinositol-specific phospholipase C X domain containing)
- Pld (Phospholipase D)
- CG10747 (uncharacterized protein)
- zuc (zucchini)
- CG32052 (uncharacterized protein)
- Rrp1 (Recombination repair protein 1)
- CG14883 (uncharacterized protein)
- CG6962 (uncharacterized protein)
- CG5895 (uncharacterized protein)
- Fic (Fic domain-containing protein)
- gkt (glaikit)

Identifier: FBgg0001394
Parent terms: subgroup of Phosphoric diester hydrolases (PDH)
